# Non-ischemic cardiomyopathy

Organism: Homo sapiens
Source: DisGeNET, all sources
Class: Disease or Syndrome

Score below 0.1, mostly text-mined (15):
- CALCR (calcitonin receptor)
- CALR (calreticulin)
- SLC6A8 (solute carrier family 6 member 8)
- C3AR1 (complement C3a receptor 1)
- CRP (C-reactive protein)
- DMD (dystrophin)
- HIF1A (hypoxia inducible factor 1 subunit alpha)
- MMP3 (matrix metallopeptidase 3)
- NOS3 (nitric oxide synthase 3)
- PTH (parathyroid hormone)
- SCD (stearoyl-CoA desaturase)
- ZBP1 (Z-DNA binding protein 1)
- MIR126 (microRNA 126)
- MIR508 (microRNA 508)
- MIR662 (microRNA 662)

UMLS: C0877438
